Phenotype: increased number of Rad52 foci during cellular response to hydroxyurea
Species: Schizosaccharomyces pombe
Database: PomBase single-locus phenotype annotations
Description: A cell phenotype observed in the vegetative growth phase of the life cycle in which the number of sites at which the protein Rad52 (also called Rad22) accumulates is greater than normal during a cellular response to hydroxyurea.
Identifier: FYPO:0007550
Synonyms: increased number of Rad22 foci during cellular response to hydroxyurea; increased number of Rad52 foci during cellular response to HU; increased number of Rad52 foci during cellular response to hydroxyurea during vegetative growth
Parent terms: is a increased number of Rad52 foci during vegetative growth

Genes whose perturbation gives this phenotype (2):
- cdc45 (DNA replication pre-initiation complex subunit Cdc45): cdc45-3A (amino_acid_mutation, Not assayed or wild type, microscopy) PMID:34108240; cdc45-3D (amino_acid_mutation, Not assayed or wild type, microscopy) PMID:34108240
- cds1 (replication checkpoint kinase cds1): cds1delta (deletion, microscopy) PMID:19158664; cds1delta (deletion, microscopy) PMID:34108240
